Organism: Homo sapiens
Source: KEA3, GTEx.coexp library
Content: genes co-expressed with the kinase across GTEx samples

Co-expressed genes (300):
AADACL2, ABCA12, ACAD9, ACBD3-AS1, ACER1, ACVR2A, ADGRF2P, ADGRF4, ADNP2, AHNAK2, AJUBA, ALDH3B2, ALOX12B, ALOXE3, AMMECR1, ANKRD35, APLF, ARHGEF19, ARHGEF35, ARHGEF5, ASPRV1, ATAD2B, ATP10D, ATP6V1C2, ATP7A,
BARD1, BICD2, BLMH, BNIPL, BPIFC, C3orf52, C5orf46, CAMSAP3, CAPNS2, CARD14, CARD18, CASP14, CASZ1, CBLC, CCL27, CD1A, CD207, CDCA4, CDHR1, CDSN, CDX4, CENPP, CERS3, CLDN1, CLEC2A,
CNOT2, COL17A1, COL7A1, CPA4, CSNK1A1, CTNNBIP1, CWH43, CYP27C1, CYP4F22, DAAM1, DAPL1, DDB2, DEGS1, DEGS2, DLX3, DLX5, DMKN, DNMBP, DSC1, DSC3, DSG1, DSP, DUSP7, EDDM13, EEF2K,
EFNA3, EFNA4, EFNA5, EGFR, EGLN3, EGR3, ELL3, ELOVL4, EPHB3, EPHX3, ETV3, EVPL, EXPH5, FBXO28, FLG2, FOXN1, GAL3ST4, GALNT1, GAN, GATA3, GJB3, GJB4, GJB5, GLTP, GPNMB,
GPR87, GRHL1, GRHL2, GSDMA, HES1, HNRNPA1P33, HOPX, HOXC13-AS, HR, HS3ST6, IDE, IFFO2, IGFL2, IGFL3, IGSF3, IL17RE, IL20RA, IL20RB, IL36B, IL36R, IL36RN, IL37, IPPK, IRF2BP2, IRF6,
IRX2, IRX3, IRX4, IRX5, ITPRIP, JUP, KCNK7, KDM3A, KDM5A, KLC3, KLF3, KLF4, KLF5, KLF6, KLF8, KLK11, KLK5, KLK7, KLRF2, KPLCE, KRT1, KRT10, KRT14, KRT23, KRT42P,
KRT77, KRT80, KRTDAP, LAD1, LAMB4, LDAF1, LDB1, LGALS7, LGALSL, LINC00640, LINC01254, LINC01550, LINC01805, LINC02067, LINC02247, LINC02518, LIPK, LIPM, LMNA, LONRF1, LORICRIN, LRIG3, LRIT2, LRP4-AS1, LY6G6C,
LYPD3, LYPD5, LYPD6B, MAGI1-IT1, METRNL, MFSD2A, MGME1, MIDEAS, MIPEP, MIR210HG, MIR567, MLANA, MLIP-IT1, MPP7, MYC, MYCL, NECTIN4, NIPAL1, NIPAL4, NKPD1, NR1D1, OR5P2, OR5P3, OTULIN, OVCH2,
OVOL1, OVOL1-AS1, PARD3, PARD6G, PDK1, PER2, PERP, PGAP2, PGLYRP3, PGLYRP4, PHLDB3, PKP1, PKP3, PLA2G4E, PLA2G4E-AS1, PLA2G4F, PLEKHN1, POF1B, POU2F3, PPP1R13L, PPP1R14C, PSAPL1, RAB38, RALBP1, RAPGEFL1,
RARG, RDH12, RDH13, REEP4, RHOV, RNF227, RNF39, RNH1, RORA, RPLP1, SACK1B, SACK1C, SACK1G, SBSN, SDC1, SDR42E1, SDR9C7, SERPINA12, SERPINB12, SERPINB5, SERPINB7, SERPINB8, SERTAD2, SIK1, SLC10A6,
SLC12A9-AS1, SLC35F2, SLC39A2, SMAD5-AS1, SP6, SPPL3, SPTLC3, SPTSSB, STARD5, STK24, SULT2B1, SYT8, TANC1, TENT5B, TET3, TFAP2A, TFAP2C, TGM5, THEM5, TINCR, TLCD3A, TMEM254, TMEM43, TMEM45A, TMPRSS13,
TMTC3, TNFRSF19, TNS4, TP63, TREX2, TRIM29, TRIM35, TUFT1, UGT3A2, UNC93A, VANGL2, VAV3, VPS36, WFDC5, WNT16, WNT3, WNT4, XG, XKRX, ZDHHC5, ZNF256, ZNF273, ZNF440, ZNF57, ZNF750

Kinase: WEE1 (WEE1 G2 checkpoint kinase)
